# regulation of ion transmembrane transporter activity

Organism: Homo sapiens
Source: Harmonizome dataset GO Biological Process Annotations
Set type: biological process
Association: gene-biological process associations from curated gene annotations
Measurement: association by literature curation

Any process that modulates the activity of an ion transporter. (Gene Ontology, GO_0032412)

Genes (149):
- ACTN2 (actinin alpha 2)
- ACTN4 (actinin alpha 4)
- ADRA2A (adrenoceptor alpha 2A)
- ADRB1 (adrenoceptor beta 1)
- AHCYL1 (adenosylhomocysteinase like 1)
- AHNAK (AHNAK nucleoprotein)
- AKAP6 (A-kinase anchoring protein 6)
- AKAP9 (A-kinase anchoring protein 9)
- ANK2 (ankyrin 2)
- ANK3 (ankyrin 3)
- ANO9 (anoctamin 9)
- ASIC2 (acid sensing ion channel subunit 2)
- ATP1A2 (ATPase Na+/K+ transporting subunit alpha 2)
- ATP1B1 (ATPase Na+/K+ transporting subunit beta 1)
- ATP1B2 (ATPase Na+/K+ transporting subunit beta 2)
- ATP1B3 (ATPase Na+/K+ transporting subunit beta 3)
- CAB39 (calcium binding protein 39)
- CABP1 (calcium binding protein 1)
- CACNA1D (calcium voltage-gated channel subunit alpha1 D)
- CACNB1 (calcium voltage-gated channel auxiliary subunit beta 1)
- CACNB2 (calcium voltage-gated channel auxiliary subunit beta 2)
- CACNB3 (calcium voltage-gated channel auxiliary subunit beta 3)
- CACNB4 (calcium voltage-gated channel auxiliary subunit beta 4)
- CACNG2 (calcium voltage-gated channel auxiliary subunit gamma 2)
- CACNG3 (calcium voltage-gated channel auxiliary subunit gamma 3)
- CACNG4 (calcium voltage-gated channel auxiliary subunit gamma 4)
- CACNG5 (calcium voltage-gated channel auxiliary subunit gamma 5)
- CACNG7 (calcium voltage-gated channel auxiliary subunit gamma 7)
- CACNG8 (calcium voltage-gated channel auxiliary subunit gamma 8)
- CAMK2D (calcium/calmodulin dependent protein kinase II delta)
- CASQ2 (calsequestrin 2)
- CAV1 (caveolin 1)
- CAV3 (caveolin 3)
- CFTR (CF transmembrane conductance regulator)
- CHP1 (calcineurin like EF-hand protein 1)
- CLIC2 (CLIC family member 2)
- CNIH2 (cornichon family AMPA receptor auxiliary protein 2)
- CNIH3 (cornichon family AMPA receptor auxiliary protein 3)
- CRACR2A (calcium release activated channel regulator 2A)
- CRH (corticotropin releasing hormone)
- CRHBP (corticotropin releasing hormone binding protein)
- CRHR1 (corticotropin releasing hormone receptor 1)
- CTSS (cathepsin S)
- DAPK1 (death associated protein kinase 1)
- DLG4 (discs large MAGUK scaffold protein 4)
- DMD (dystrophin)
- DRD2 (dopamine receptor D2)
- DRD3 (dopamine receptor D3)
- DRD4 (dopamine receptor D4)
- EPO (erythropoietin)
- FGF12 (fibroblast growth factor 12)
- FHL1 (four and a half LIM domains 1)
- FKBP1A (FKBP prolyl isomerase 1A)
- FKBP1B (FKBP prolyl isomerase 1B)
- FXYD1 (FXYD domain containing ion transport regulator 1)
- FXYD2 (FXYD domain containing ion transport regulator 2)
- FXYD3 (FXYD domain containing ion transport regulator 3)
- FXYD4 (FXYD domain containing ion transport regulator 4)
- FXYD5 (FXYD domain containing ion transport regulator 5)
- FXYD7 (FXYD domain containing ion transport regulator 7)
- GAL (galanin and GMAP prepropeptide)
- GALR2 (galanin receptor 2)
- GLRX (glutaredoxin)
- GNB5 (G protein subunit beta 5)
- GPD1L (glycerol-3-phosphate dehydrogenase 1 like)
- GSG1L (GSG1 like)
- GSTM2 (glutathione S-transferase mu 2)
- GSTO1 (glutathione S-transferase omega 1)
- HAP1 (huntingtin associated protein 1)
- HOMER1 (homer scaffold protein 1)
- HRC (histidine rich calcium binding protein)
- HTT (huntingtin)
- IKBKB (inhibitor of nuclear factor kappa B kinase subunit beta)
- JPH1 (junctophilin 1)
- JPH2 (junctophilin 2)
- JPH3 (junctophilin 3)
- JPH4 (junctophilin 4)
- JSRP1 (junctional sarcoplasmic reticulum protein 1)
- KCNAB1 (potassium voltage-gated channel subfamily A regulatory beta subunit 1)
- KCNE1 (potassium voltage-gated channel subfamily E regulatory subunit 1)
- KCNE2 (potassium voltage-gated channel subfamily E regulatory subunit 2)
- KCNE5 (potassium voltage-gated channel subfamily E regulatory subunit 5)
- KCNIP2 (potassium voltage-gated channel interacting protein 2)
- KCNJ1 (potassium inwardly rectifying channel subfamily J member 1)
- KCNJ11 (potassium inwardly rectifying channel subfamily J member 11)
- KCNRG (potassium channel regulator)
- MAPK8IP2 (mitogen-activated protein kinase 8 interacting protein 2)
- MEF2C (myocyte enhancer factor 2C)
- MINK1 (misshapen like kinase 1)
- MMP9 (matrix metallopeptidase 9)
- MYO5A (myosin VA)
- NEDD4 (NEDD4 E3 ubiquitin protein ligase)
- NEDD4L (NEDD4 like E3 ubiquitin protein ligase)
- NETO2 (neuropilin and tolloid like 2)
- NHERF1 (NHERF family PDZ scaffold protein 1)
- NKX2-5 (NK2 homeobox 5)
- NLGN1 (neuroligin 1)
- NLGN2 (neuroligin 2)
- NLGN3 (neuroligin 3)
- NOS1 (nitric oxide synthase 1)
- NOS1AP (nitric oxide synthase 1 adaptor protein)
- NPPA (natriuretic peptide A)
- OPRM1 (opioid receptor mu 1)
- OXSR1 (oxidative stress responsive kinase 1)
- PDE4B (phosphodiesterase 4B)
- PDE4D (phosphodiesterase 4D)
- PKD2 (polycystin 2, transient receptor potential cation channel)
- PLA2G6 (phospholipase A2 group VI)
- PLCG2 (phospholipase C gamma 2)
- PLN (phospholamban)
- PPARGC1A (PPARG coactivator 1 alpha)
- PPIF (peptidylprolyl isomerase F)
- PRKACA (protein kinase cAMP-activated catalytic subunit alpha)
- PRKCE (protein kinase C epsilon)
- PTK2B (protein tyrosine kinase 2 beta)
- PTPN3 (protein tyrosine phosphatase non-receptor type 3)
- RANGRF (RAN guanine nucleotide release factor)
- RASGRF1 (Ras protein specific guanine nucleotide releasing factor 1)
- RASGRF2 (Ras protein specific guanine nucleotide releasing factor 2)
- RELN (reelin)
- RIPK1 (receptor interacting serine/threonine kinase 1)
- RNF207 (ring finger protein 207)
- RYR2 (ryanodine receptor 2)
- S100A1 (S100 calcium binding protein A1)
- SCN1B (sodium voltage-gated channel beta subunit 1)
- SCN2B (sodium voltage-gated channel beta subunit 2)
- SCN3B (sodium voltage-gated channel beta subunit 3)
- SCN4B (sodium voltage-gated channel beta subunit 4)
- SHANK1 (SH3 and multiple ankyrin repeat domains 1)
- SHANK3 (SH3 and multiple ankyrin repeat domains 3)
- SLC9A1 (solute carrier family 9 member A1)
- SLN (sarcolipin)
- SRI (sorcin)
- STIM1 (stromal interaction molecule 1)
- STIM2 (stromal interaction molecule 2)
- STK39 (serine/threonine kinase 39)
- STOM (stomatin)
- TCAF1 (TRPM8 channel associated factor 1)
- TCAF2 (TRPM8 channel associated factor 2)
- TESC (tescalcin)
- TLR9 (toll like receptor 9)
- TRDN (triadin)
- TRPC6 (transient receptor potential cation channel subfamily C member 6)
- UTRN (utrophin)
- WNK2 (WNK lysine deficient protein kinase 2)
- WNK3 (WNK lysine deficient protein kinase 3)
- WWP2 (WW domain containing E3 ubiquitin protein ligase 2)
- YWHAE (tyrosine 3-monooxygenase/tryptophan 5-monooxygenase activation protein epsilon)
- YWHAH (tyrosine 3-monooxygenase/tryptophan 5-monooxygenase activation protein eta)

Link: http://amigo.geneontology.org/amigo/term/GO:0032412
